cellular response to acidic pH
Gallus gallus, Gene Ontology annotations

Any process that results in a change in state or activity of a cell (in terms of movement, secretion, enzyme production, gene expression, etc.) as a result of a pH stimulus with pH < 7. pH is a measure of the acidity or basicity of an aqueous solution.

Identifier: GO:0071468
Parent terms: is a response to acidic pH; is a cellular response to pH
Aspect: biological process
Evidence codes: IDA direct assay; IEA electronic annotation

Genes annotated directly (1):
- CHP1 (calcineurin like EF-hand protein 1): involved in, IDA PMID:17392381

Genes annotated directly: involved in, IEA (10):
SCNN1D, GPR4, SCNN1G, GPR65, PKD2L1, SCNN1B, KCNK3, TRPV1, SCNN1A, KCNK9
